GET complex (GO:0043529)
Homo sapiens, miEAA, GO Annotations indirect mature

microRNAs (111):
- hsa-miR-608
- hsa-miR-890
- hsa-miR-372-5p
- hsa-miR-92a-2-5p
- hsa-miR-548x-3p
- hsa-miR-7106-5p
- hsa-miR-425-5p
- hsa-miR-548ae-3p
- hsa-miR-574-5p
- hsa-miR-6780a-5p
- hsa-miR-1273h-5p
- hsa-let-7b-5p
- hsa-miR-30c-1-3p
- hsa-miR-6756-5p
- hsa-miR-4722-5p
- hsa-miR-26b-5p
- hsa-miR-1913
- hsa-miR-4780
- hsa-miR-485-5p
- hsa-miR-4768-3p
- hsa-miR-548ah-5p
- hsa-miR-548am-3p
- hsa-miR-30c-2-3p
- hsa-miR-939-5p
- hsa-miR-6799-5p
- hsa-miR-577
- hsa-miR-548aq-3p
- hsa-miR-3609
- hsa-miR-6866-3p
- hsa-miR-6888-3p
- hsa-miR-6884-5p
- hsa-miR-7160-5p
- hsa-miR-6763-5p
- hsa-miR-885-3p
- hsa-miR-373-5p
- hsa-miR-6745
- hsa-miR-411-5p
- hsa-miR-335-5p
- hsa-miR-6825-5p
- hsa-miR-1343-5p
- hsa-miR-19a-3p
- hsa-miR-491-5p
- hsa-miR-4478
- hsa-miR-6804-5p
- hsa-miR-19b-3p
- hsa-miR-5690
- hsa-miR-7110-5p
- hsa-miR-149-3p
- hsa-miR-3664-5p
- hsa-miR-6769b-5p
- hsa-miR-3175
- hsa-miR-7847-3p
- hsa-miR-6788-5p
- hsa-miR-940
- hsa-miR-6766-5p
- hsa-miR-3689c
- hsa-miR-665
- hsa-miR-6893-5p
- hsa-miR-203a-3p
- hsa-miR-6779-5p
- hsa-miR-1827
- hsa-miR-548ac
- hsa-miR-548d-3p
- hsa-miR-548t-5p
- hsa-miR-6790-5p
- hsa-miR-6752-5p
- hsa-miR-4651
- hsa-miR-484
- hsa-miR-6780b-3p
- hsa-miR-324-3p
- hsa-miR-3150a-3p
- hsa-miR-33a-3p
- hsa-miR-371a-5p
- hsa-miR-6732-5p
- hsa-miR-24-3p
- hsa-miR-363-5p
- hsa-miR-6785-5p
- hsa-miR-3613-3p
- hsa-miR-4658
- hsa-miR-6808-5p
- hsa-miR-3689b-3p
- hsa-miR-6515-5p
- hsa-miR-616-5p
- hsa-miR-548h-3p
- hsa-miR-3120-5p
- hsa-miR-1249-5p
- hsa-miR-615-3p
- hsa-miR-5197-5p
- hsa-miR-623
- hsa-miR-3689a-3p
- hsa-miR-548aj-3p
- hsa-miR-6797-5p
- hsa-miR-548z
- hsa-miR-4728-5p
- hsa-miR-548bb-3p
- hsa-miR-7977
- hsa-miR-548n
- hsa-miR-548az-5p
- hsa-miR-887-5p
- hsa-miR-6842-5p
- hsa-miR-548j-3p
- hsa-miR-30b-3p
- hsa-miR-3659
- hsa-miR-6883-5p
- hsa-miR-548ah-3p
- hsa-miR-3929
- hsa-miR-4649-3p
- hsa-miR-155-5p
- hsa-miR-6880-5p
- hsa-miR-371b-5p
- hsa-miR-188-5p
